# positive regulation of endosome organization

Organism: Gallus gallus
Source: Gene Ontology annotations
Aspect: biological process
Evidence codes: IEA electronic annotation

Any process that activates or increases the frequency, rate or extent of endosome organization.

Genes annotated directly (1):
- SYNJ1 (synaptojanin 1): involved in, IEA

Further genes annotated to more specific terms (2):
PLD3 PLD4

Identifier: GO:1904980
Synonyms: positive regulation of endosome organisation; up regulation of endosome organisation; up regulation of endosome organization; up-regulation of endosome organisation; up-regulation of endosome organization; upregulation of endosome organisation
Parent terms: is a positive regulation of organelle organization; is a regulation of endosome organization
Regulates: positively regulates endosome organization
Child terms with annotated genes: positive regulation of intralumenal vesicle formation (2)
